Transcription factor: Onecut2 (one cut domain, family member 2) (part 2 of 2)
Species: Mus musculus
Database: UniBind robust binding sites
Method: ChIP-seq peaks with a well-placed motif match, within 1000 bases of a transcription start site; from most of the collection's experiments

Genes with a site, most supported first, continued:
Selenoh, Ypel4, Timm10, Or5ak22, Or5ak23, Or5ak24, Or9g3, Or5al7, Or5t9, Or8i2, Or5w16, Or9m2, Or4a66, Fnbp4, C1qtnf4, ENSMUSG00000082108, ENSMUSG00000081834, Ckap5, F2, Mapk8ip1, Cry2, Gm13793, ENSMUSG00000105133, Prr5l, Gm13874,
Gm13876, ENSMUSG00000078091, Tcp11l1, Prrg4, Ccdc73, ENSMUSG00000098459, Wt1, Pax6, Pax6os1, Immp1l, Gm14015, Gm13901, Fibin, Gm13935, Or4k36, Or4k37, Or4g17, Or4k39, Or4k40, Or4k41, Or4f56, Nutm1, 4930533B01Rik, ENSMUSG00000103562, Gm25514,
Gm36979, Pak6, Gm23814, Pla2g4b, Zfp106, Haus2, Lrrc57, Ccndbp1, Epb42, Tubgcp4, Zscan29, Gm22953, Golm2, B2m, Trim69, Shf, Coxfa4l3, Sema6d, Myef2, Shc4, Eid1, Adra2b, Fahd2a, ENSMUSG00000080789, Anapc1,
Tmem87b, Polr1b, A730036I17Rik, Stk35, Snrpb, Tmc2, ENSMUSG00000077004, Hspa12b, Rnf24, Gm38455, Gm14209, Flrt3, Otor, Gm5535, A930019D19Rik, Foxa2, Slc52a3, Xkr7, Tm9sf4, Tspyl3, Gm14216, Map1lc3a, Eif6, Gm16098, Cep250,
Ergic3, 6430550D23Rik, Phf20, Gm14247, Rbl1, Rpn2, Mroh8, Ghrh, ENSMUSG00000077990, Ctnnbl1, Gm23925, Lpin3, Chd6, Gm45447, Gm14255, L3mbtl1, Kcns1, Wfdc15b, Sdc4, Dbndd2, Wfdc2, Neurl2, Mmp9, Zmynd8, ENSMUSG00000085274,
Gm11467, Gm14267, ENSMUSG00000093063, Gm11472, B4galt5, ENSMUSG00000082687, ENSMUSG00000087684, Atp9a, Sall4, Gm25214, Gm14249, AY702102, ENSMUSG00000085158, Dok5, Gm14272, Gm14273, Aurka, Cstf1, Rae1, Ankrd60, Gnas, Gm20721, Gm14385, ENSMUSG00000078902, ENSMUSG00000078872,
Zfp972, Phactr3, Mtg2, Lama5, Gm14339, Gmeb2, Uckl1, Gm29797, Myt1, Gm22944, ENSMUSG00000103881, Zfhx4, 2700069I18Rik, 4930555M17Rik, Pkia, Stmn2, Hey1, Pmp2, Impa1, Zfand1, Rbis, Mir124-2hg, Cp, Gm37480, Nlgn1,
Slc2a2, Gm37965, Zfp639, Gm37640, Gm37443, Pex5l, Gm37128, Gm43666, Gm7733, Bltp1, 4930594O21Rik, Gm9845, Gm22043, Gm40040, Platr4, Jade1, ENSMUSG00000103843, D3Ertd751e, Sclt1, Gm26081, Gm18843, Gm31415, Gm37692, Gm38357, Gm37229,
ENSMUSG00000104161, Gm43803, Gm43805, Gm24851, Gm10985, Gm8109, Gm21954, Gm43376, Gm42842, Pfn2, ENSMUSG00000088570, Aadacl2fm3, Gm9696, Mbnl1, Gm37589, Gm38280, Gm16129, Kcnab1, Ssr3, ENSMUSG00000048916, Ccnl1, Veph1, Gm42568, Schip1, Gm17214,
B3galnt1, Rpl32-ps1, Nmd3, Otol1, Gm20754, Rapgef2, Gm37973, Tmem144, ENSMUSG00000093226, Pdgfc, Tdo2, Plrg1, Tmem131l, Trim2, Tmem154, ENSMUSG00000089077, Gm27811, Lrba, Kirrel1, Insrr, Ntrk1, ENSMUSG00000103304, Lmna, Mtx1, Krtcap2,
Trim46, Adar, Gm55835, Gatad2b, Gm45477, Gm45354, Sprr2e, Gm43743, C2cd4d, Psmb4, Gm22301, Pip5k1a, Gabpb2, Gm16740, Gm42578, Mcl1, Prpf3, Gm26594, Bola1, H2ac21, Gm15444, ENSMUSG00000106431, Gm42743, H3c13, H2bc18,
ENSMUSG00000097041, ENSMUSG00000095513, Polr3gl, Bcl9, Gm43073, Pde4dip, Gm42819, Wars2, ENSMUSG00000053957, Cd101, Nhlh2, Gm42679, Gm43260, Gm29560, Gm24223, ENSMUSG00000106105, Ovgp1, Dennd2d, ENSMUSG00000050179, ENSMUSG00000098108, Kcna2, ENSMUSG00000084640, Alx3, Gm43746, ENSMUSG00000087357,
Gm12524, Atxn7l2, Celsr2, Gm22942, Gm23336, ENSMUSG00000088185, Gm43435, Prpf38b, Slc25a24, Gm19391, Gm43404, Gm43108, Gm43107, Gm43106, Gm6649, Extl2, Dbt, 1700061I17Rik, Snx7, ENSMUSG00000104678, ENSMUSG00000097311, Gm5710, Gm42994, Tram1l1, Ndst4,
Gm25501, Alpk1, 6330410L21Rik, Gm9396, Gm42449, ENSMUSG00000105331, ENSMUSG00000064992, Gimd1, Gm42872, Npnt, Cxxc4, Gm43035, ENSMUSG00000105545, Gm16559, Eif4e, Mir1956, Gm32754, Gm43802, Gbp3, Gtf2b, ENSMUSG00000106210, ENSMUSG00000064960, Ccn1, ENSMUSG00000097183, Syde2,
Gm25627, Mcoln2, Dnase2b, Uox, Prkacb, Adgrl2, ENSMUSG00000065270, ENSMUSG00000105797, ENSMUSG00000105035, ENSMUSG00000105698, Fubp1, Dnajb4, Rpl29-ps1, 4930482G09Rik, ENSMUSG00000104908, Rabggtb, Gm43400, Gm42541, Gm37324, Srsf11, Lrrc40, Gm43362, Lyn, ENSMUSG00000083186, Gm24016,
Penk, ENSMUSG00000085996, Bpnt2, Fam110b, Nsmaf, Clvs1, Gm11831, Rad54b, Pdp1, Runx1t1, Necab1, Nbn, Gm24978, Mmp16, Nkain3, Gm22817, ENSMUSG00000046219, ENSMUSG00000082977, ENSMUSG00000087316, ENSMUSG00000084611, Gm11935, Cnr1, Akirin2, Cfap206, Zfp292,
C9orf72, ENSMUSG00000084828, ENSMUSG00000084352, Aco1, Rigi, Tzmp1, Topors, Smu1, ENSMUSG00000094959, ENSMUSG00000095871, Mir5123, Mir3094, Kif24, Nudt2, Dctn3, Sigmar1, Spata31f3, Ccdc107, Rmrp, ENSMUSG00000043770, Clta, ENSMUSG00000102880, Gm12678, ENSMUSG00000086205, Dcaf10,
Gm12408, ENSMUSG00000085876, Tbc1d2, Gabbr2, Msantd3, Plppr1, Baat, Cylc2, C630028M04Rik, Cct3-ps1, Fsd1l, Fktn, Gm25687, ENSMUSG00000087077, Elp1, Abitram, Pakap, Ecpas, Hsdl2, Inip, Gm12543, Slc46a2, Zfp37, Slc31a1, Prpf4,
Cdc26, Hdhd3, Zfp618, Atp6v1g1, Pappa, Gm25480, ENSMUSG00000106523, Gm11249, Kdm4c, Ptprd, ENSMUSG00000092829, Lurap1l, ENSMUSG00000083385, Nfib, Gm11414, Ccdc171, Gm26968, Slc24a2, Klhl9, Gm26566, Cdkn2a, Gm29064, Fggy, ENSMUSG00000048747, ENSMUSG00000085710,
Gm12846, Atg4c, Foxd3, ENSMUSG00000086096, Pgm1, ENSMUSG00000073789, Gm25124, E130102H24Rik, Sgip1, Gm25877, ENSMUSG00000083791, Cdcp2, Ift25, Czib, Echdc2, Gm12737, Gm12741, Btf3l4, Osbpl9, Calr4, Eps15, Gm12808, Elavl4, Foxd2, Foxd2os,
Gm29434, Nsun4, P3r3urf, Gm49337, Plk3, Slc6a9, Hyi, Ccdc30, Gm12955, Gm12957, ENSMUSG00000065409, ENSMUSG00000105585, Rlf, Ppt1, ENSMUSG00000086153, Hpcal4, Gm12900, Utp11, Snip1, 2610028E06Rik, Map7d1, Trappc3, Gm12936, AU040320, Ncdn,
Smim12, Gm12947, Phc2, A3galt2, Rnf19b, Ccdc28b, ENSMUSG00000085517, ENSMUSG00000087451, ENSMUSG00000077323, Gm28872, Mir7227, Gm13061, Gm13131, Zpld2, Stmn1, Htr1d, Rap1gap, Rap1gapos, Mir6399, Pla2g2d, Pla2g2e, Capzb, Gm13029, Rcc2, Fhad1,
Gm22039, Pramel1, Pramel12, Zfp990, Zfp981, Gm21411, Zfp988, Zfp985, Zfp534, Zfp984, Gm13156, Slc25a33, ENSMUSG00000084807, Spsb1, ENSMUSG00000082140, Rere, Gm37141, Rpl22, Gm25880, Trp73, ENSMUSG00000097871, Rer1, Morn1, Prkcz, Gnb1,
Fndc10, Dvl1, ENSMUSG00000104891, Gatad1, Krit1, Ankib1, Akap9, Gm43112, Cdk14, Gm43727, Cldn12, Cfap69, Steap2, Gm42597, Dbf4, Slc25a40, Abcb1a, Crot, ENSMUSG00000099209, Gm37153, ENSMUSG00000105173, Gm43523, Magi2, Gm29254, ENSMUSG00000105036,
Gm6564, Srpk2, Gm22054, ENSMUSG00000086769, ENSMUSG00000089475, Prkag2os1, Galnt11, ENSMUSG00000054116, Gm42585, Rnf32, Dnajb6, ENSMUSG00000053121, Hadha, Hadhb, ENSMUSG00000087258, Abhd1, Slc30a3, Slc4a1ap, Supt7l, AI839979, Gm43810, Ppp1cb, Gm43312, Gm43692, Prr14l,
Depdc5, Fgfr3, ENSMUSG00000106896, Gm42848, Sh3bp2, Gm42867, Rgs12, Ablim2, Tada2b, Cfap184, Bloc1s4, Gm43701, Stx18, Nsg1, Zbtb49, Lyar, Slc2a9, ENSMUSG00000087845, Rab28, Mir6414, Gm43021, C1qtnf7, ENSMUSG00000087290, Ncapg, 1600023N17Rik,
Gm43426, Kcnip4, Gm42613, Gm43606, 8030423F21Rik, Gm43266, Gm43396, Gm43199, Cbfa2t2-ps1, Gm23708, ENSMUSG00000105903, Arap2, Nwd2, ENSMUSG00000104868, Pgcka1, 5830416I19Rik, Gm31363, ENSMUSG00000105251, C030018K13Rik, Rfc1, Gm43289, Gm43323, Uchl1, Uchl1os, Gm42736,
Gm42850, Gm43373, Gm43229, ENSMUSG00000093129, Guf1, ENSMUSG00000107291, Gm17207, C78283, Snora26, Dancr, Gm43416, Gm15982, Fip1l1, Gm38180, Srd5a3, Exoc1l, Cracd, ENSMUSG00000103529, ENSMUSG00000072852, Srp72, Adgrl3, ENSMUSG00000106746, Tmprss11a, ENSMUSG00000096303, ENSMUSG00000105240,
Prol1, Gc, Ankrd17, Cxcl5, Gm43086, Shroom3, ENSMUSG00000107092, Cnot6l, Gm43148, Gm43144, Gm2861, Fgf5, Gm11111, 4930522N08Rik, Enoph1, Gm9932, Gm19620, Abraxas1, Gm43514, Wdfy3, ENSMUSG00000106586, ENSMUSG00000104684, Gm42620, ENSMUSG00000082527, ENSMUSG00000094432,
Thoc2l, Gm26519, Lrrc8c, Gm32736, Gm26872, Zfp644, Gm28039, Cdc7, Btbd8, Rpl5, Dipk1a, ENSMUSG00000095178, Gm43677, 1700028D13Rik, Gm27004, Gm42864, Grk3, Gm42161, Lhfpl7, Svop, Myo1h, Gm57857, Gm9936, Triap1, Gatc,
Cit, Ccdc60, Taok3, Gm43051, Gm5563, Oas1f, Rph3a, Gm42930, Trafd1, Gm42020, Mapkapk5, Adam1a, Gm42878, Cux2, LOC118568726, Arpc3, Kdm2b, A930024E05Rik, Gm44574, Gm38102, AI480526, Gm23458, Clip1, Gm43797, Kntc1,
Rsrc2, Ccdc62, Hip1r, Gm37939, Pitpnm2, Tctn2, Ccdc92, Zfp664, 1700081B01Rik, Gm42953, Slc15a4, Gm43474, Gm42496, Tmem132d, ENSMUSG00000086916, Vkorc1l1, Rabgef1, Ndufa12-ps, Tmem248, A330070K13Rik, Gm42894, Gm43165, Gm43166, Gm42588, Gm28616,
Gm36667, Gm42882, Gm43123, Ssc4d, Cux1, ENSMUSG00000092402, Epo, Gnb2, Zscan21, Gal3st4, Chlsn, Uncx, ENSMUSG00000064694, ENSMUSG00000087248, Gm43556, Ap5z1, Gm43037, Gm42504, Mir7039, 1700018F24Rik, Rnf6, Gsx1, Ubl3, ENSMUSG00000106899, Gm42791,
2310047D07Rik, ENSMUSG00000107317, Gm43150, Gm15997, B3glct, Gm43598, Gm43597, Gm20714, Ppp1r9a, Gm44424, Asb4, ENSMUSG00000098846, ENSMUSG00000098963, Dlx5, Gm44046, Tac1, Gm26075, ENSMUSG00000083794, Gm44472, Gm44412, Gm8820, Kcnd2, Aass, C130093G08Rik, Hyal4,
ENSMUSG00000086542, Lncpint, 2210408F21Rik, Gm43800, Podxl, Gm14540, Akr1b8, Akr1b10, Cald1, Gm14547, Creb3l2, Trim24, Tmem213, Atp6v0a4, Zc3hav1l, Luc7l2, Hipk2, Gm23010, Parp12, 4930599N23Rik, Gm25402, Ndufb2, Gm16272, ENSMUSG00000106827, Gm37673,
Tas2r137, Tas2r138, Gm38276, Trbv2, ENSMUSG00000076490, Trbj2-2, Trbj2-3, Trbj2-4, Trbj2-5, Trbj2-7, Trbj2-6, Sval1, Casp2, Clcn1, Epha1, Tcaf3, Or2f1b, Or2f2, Or2a25, Gm44213, Gm43881, Cntnap2, Rny1, Gm38804, Gimap4,
Aoc1, ENSMUSG00000107990, Fam221a, Gm6559, ENSMUSG00000098536, ENSMUSG00000098749, ENSMUSG00000099068, 5730596B20Rik, Hoxa10, ENSMUSG00000098683, ENSMUSG00000098969, ENSMUSG00000099270, Gm44445, ENSMUSG00000081872, Creb5, ENSMUSG00000096147, Chn2, Crhr2, Gm34358, Fkbp9, ENSMUSG00000108260, BB365896, Gm45060, Gm43892, Gm43896,
Gm19237, Qrfprl, ENSMUSG00000047905, Igkv1-132, Igkv1-131, Igkv1-99, Igkv1-88, ENSMUSG00000105646, Gm43906, ENSMUSG00000108496, Rnf181, Tcf7l1, Suclg1, ENSMUSG00000106544, Gm44126, Lrrtm1, Gm44435, Reg1, ENSMUSG00000094980, Gm29005, Mtrnr2l7, ENSMUSG00000108264, ENSMUSG00000108194, Hk2, ENSMUSG00000085782,
Gm25054, Cct7, ENSMUSG00000040078, Nat8f4, Gm7542, Add2, Gm18862, Snrpg, Gfpt1, Gm44418, Gkn3, Prokr1, Cnbp, ENSMUSG00000107798, Gm44187, Mir6376, Sec61a1, Podxl2, Klf15, Nup210, Gm44629, Gm45217, ENSMUSG00000108574, Prickle2, Gm15737,
Gm5313, ENSMUSG00000107435, ENSMUSG00000092767, Gm32308, ENSMUSG00000107514, Foxp1, Rybp, Gm44108, Gm43942, Gm44449, Cntn4, Gm15631, Gm44277, ENSMUSG00000107496, Gm38167, Gm44125, ENSMUSG00000088572, Srgap3, Lhfpl4, Cpne9, Gm43928, Il17rc, Gm44232, Gm44053, ENSMUSG00000107411,
Tamm41, Raf1, ENSMUSG00000107994, Tmem40, Washc2, 9530062K07Rik, Zfp422, ENSMUSG00000099869, Zfp637, Hnrnpf, Gm29509, ENSMUSG00000082791, ENSMUSG00000118520, Cacna1c, Erc1, Bid, A2m, Gm5112, Necap1, Gm21023, Gm6423, Phb2, Emg1, Mir200c, Mir141,
Gm15884, Gm29008, Grcc10, Rnu7, Tpi1, Acrbp, 4930557K07Rik, Lpar5, Kcna1, ENSMUSG00000107368, Ndufa9, 9330179D12Rik, Ccnd2, ENSMUSG00000081113, ENSMUSG00000107243, Prmt8, Gm19065, Rhno1, Gm44371, Gm43914, Magohb, Gm44958, Gm18688, Etv6, Gm43982,
Borcs5, Apold1, Gm26105, Lmo3, Gm44266, ENSMUSG00000107572, Slco1c1, Slco1a7, Cmas, Gm7457, St8sia1, C2cd5, Gm44306, Kras, Gm15706, ENSMUSG00000087204, Lmntd1, Bhlhe41, Stk38l, Bmal2, Gm10203, Gm44921, Cnot3, ENSMUSG00000085039, Leng1,
Gm15929, Leng9, Syt5, Zfp579, Zfp667, Zfp78, Or6z3, Zim2, Usp29, ENSMUSG00000098657, Zfp329, Gm26325, Sult2a8, Nlrp5-ps, Crx, Ccdc9, Sae1, Zc3h4, ENSMUSG00000065893, Six5, Qpctl, Exoc3l2, Trappc6a, Bloc1s3, Relb,
Nlrp9b, Vmn1r181, Zfp111, Zfp108, ENSMUSG00000118444, ENSMUSG00000118477, Irgq, Gm44972, Erfl, Zfp574, D930028M14Rik, Dedd2, ENSMUSG00000108523, Nlrp4a, Rab4b, Zfp60, Zfp850, Psmc4, Gmfg, Samd4b, ENSMUSG00000109307, ENSMUSG00000109017, Dpf1, Sipa1l3, Zfp27,
Mir7668, Zfp74, Gm5113, Nphs1, Cox6b1, Mag, Lsr, Fam187b, Garre1, Gm44567, Gm45096, Gm35611, Pdcd5, ENSMUSG00000108507, AI987944, Gm17102, Zfp141, Siglecl2, Gm9278, Siglece, Emc10, Garin5a, Gm45713, Flt3l, Pih1d1,
Sphk2, Rpl18, Spaca4, Nomo1, ENSMUSG00000109962, Gtf2h1, Ldha, Zdhhc13, Dbx1, 4933405O20Rik, Gm45072, Gm29296, Gm45235, ENSMUSG00000099089, Cyfip1, Herc2, Oca2, ENSMUSG00000095010, Gm23431, Mir344f, ENSMUSG00000095154, Mkrn3, Trpm1, Entrep2, Tjp1,
Tm2d3, Gm44752, ENSMUSG00000087834, Lins1, Ttc23, Gm44535, Gm7675, Gm6567, Rgma, Gm44553, Gm45005, St8sia2, 4930533N22Rik, ENSMUSG00000069196, AU020206, Klhl25, Gm45211, Gm44608, Mfge8, Abhd2, Fanci, Gm26646, Arpin, Vps33b, Prc1,
2900076A07Rik, Homer2, Gm18806, 3110040N11Rik, Gm45845, Gm45016, ENSMUSG00000089111, Gm10610, Tmc3, Gm44993, Gm45175, Gm45174, Fah, Gm45064, Gm44861, Gm45223, Tmem126b, Dlg2, Gm45177, Gm44678, Gm45200, ENSMUSG00000109268, ENSMUSG00000108532, Thrsp, Pak1,
Emsy, Wnt11, Gm45187, Gm45591, Gdpd5, ENSMUSG00000108985, Coa4, Gm45209, Fam168a, Gm7027, Inppl1, Or55b3, Gm45687, Or51e1, Or51l14, Or51v15-ps1, Or51i2, Or52e5, Or56b35, Apbb1, Dchs1, Mrpl17, Or10a5, Lmo1, Stk33,
1700095J03Rik, Rpl27a, Rnf141, Usp47, ENSMUSG00000110207, Btbd10, ENSMUSG00000089467, Nucb2, 4930505K13Rik, Polr3e, ENSMUSG00000108697, Gga2, Gm44663, Gm44749, Kdm8, Gm30928, Spns1, Sh2b1, Cln3, Sgf29, 2510046G10Rik, Gm57854, Gm44854, Ino80e, Hirip3,
ENSMUSG00000088660, Mylpf, Tbc1d10b, Sephs2, Zfp689, B130055M24Rik, Prr14, ENSMUSG00000099579, Prss8, Mir3103, ENSMUSG00000108614, Gm45121, Sec23ip, Gm44672, ENSMUSG00000082988, Tacc2, Btbd16, ENSMUSG00000050189, Acadsb, Ikzf5, Gm44982, Gm16477, Gm44547, Gm44546, Gm10584,
Gm35147, ENSMUSG00000110282, Gm45671, Edrf1, ENSMUSG00000093032, Insyn2a, Ebf3, Sct, Taldo1, Tspan4, Gm33148, Igf2, Cd81, Gm38065, Tnfrsf26, E230032D23Rik, Mir6404, Smim38, Tpcn2, Insr, Pnpla6, Rps23rg1, Evi5l, Timm44, Gm44909,
Gm45074, 4933430N04Rik, Nalf1, ENSMUSG00000105098, ENSMUSG00000109432, Naxd, ENSMUSG00000089234, Grtp1, ENSMUSG00000099338, Upf3a, ENSMUSG00000090334, Vdac3, Ap3m2, ENSMUSG00000054822, Golga7, Gm26208, ENSMUSG00000088176, Lsm1, Bag4, Pomk, Gm45580, Eif4ebp1, Chrnb3, Snord13, Nrg1,
LOC139432820, Dctn6, Mboat4, Leprotl1, Dusp4, ENSMUSG00000109688, Gm6203, Mir383, ENSMUSG00000109922, B430010I23Rik, Mtus1, Fgl1, Asah1, Zfp42, ENSMUSG00000084702, ENSMUSG00000092685, Gm45458, ENSMUSG00000084954, Sorbs2os, Snx25, Gm15634, Acsl1, Gm45824, Cldn22, Gm45554,
Spcs3, Gm45634, Gm45636, Galntl6, Ddx60, Gm45418, Gm45462, Spock3, ENSMUSG00000089305, Gm45448, Apela, Gm45886, Gm32568, Gm16330, ENSMUSG00000110452, Psd3, 1700125H03Rik, Gm15654, Gm15549, ENSMUSG00000110538, Yjefn3, Tmem161a, ENSMUSG00000109523, Upf1, Fkbp8,
Kxd1, Ssbp4, Map1s, Fcho1, Zfp709, ENSMUSG00000084610, ENSMUSG00000110532, Hmgxb4, Smad1, Gm45434, Gm27048, Inpp4b, Il15, Scoc, Gm45823, Dnajb1, Gm45778, Asf1b, Gm10644, Yju2b, Gadd45gip1, Trir, Wdr83, Wdr83os, Zfp791,
Gm27169, ENSMUSG00000062704, Adcy7, Cyld, Mir8110, Gm35963, Fto, Irx3, ENSMUSG00000046413, ENSMUSG00000110274, Gm28516, Slc6a2, Gm26843, Gnao1, Nup93, Cfap20, Gm31518, Gm45702, Setd6, Mir7073, Gm45762, ENSMUSG00000065819, Cdh8, A330008L17Rik, Gm45422,
Gm45663, Cklf, Cmtm2b, Gm45877, Nae1, Ca7, Ciao2b, Gm52979, ENSMUSG00000099465, Nol3, Tmem208, Fbxl9, Kctd19, Lrrc36, Cenpt, Pskh1, Mir7074, Gm27956, Pla2g15, Chtf8, Sntb2, Nfat5, ENSMUSG00000109868, Mir3108, Gm16349,
Chst4, Cog4, Sf3b3, Fcsk, Glg1, Fa2h, Znrf1, Bcar1, Cntnap4, Gm45789, Clec3a, ENSMUSG00000074072, Gan, Cmip, Plcg2, Hsd17b2, Crispld2, Gse1, Gm37497, Zc3h18, Il17c, Gm26497, Aprt, ENSMUSG00000065915, Cpne7,
Spire2, Afg3l1, Gm24459, Pcnx2, A730098A19Rik, Pard3, Itgb1, ENSMUSG00000094086, Pdgfd, Dync2h1, Arhgap42, Gm18160, Jrkl, Maml2, Gm18997, Izumo1r, Or7g23, Or7g28, Gm7751, Gm45730, Zfp26, Olfm2, Raver1, ENSMUSG00000086016, ENSMUSG00000111497,
ENSMUSG00000097439, Slc44a2, Kank2, Swsap1, Zfp809, Bbs9, Gm3028, Gm18377, Septin7, Ntm, Adamts8, Prdm10, ENSMUSG00000106368, Gm47536, Gm38217, ENSMUSG00000093721, Gm48716, Gm48717, ENSMUSG00000077483, Slc37a2, Gm48081, Gm47643, Or8c13, Or8g23, Gm47100,
ENSMUSG00000101963, Or10s1, Gramd1b, Crtam, Ubash3b, 1700063D05Rik, Gm48710, Mir100hg, ENSMUSG00000087456, Gm29961, Dpagt1, ENSMUSG00000088028, ENSMUSG00000094437, Phldb1, ENSMUSG00000110773, Atp5mg, ENSMUSG00000111082, ENSMUSG00000111811, Pcsk7, Rnf214, Apoa1, ENSMUSG00000110864, Gm47153, ENSMUSG00000111669, Cadm1,
ENSMUSG00000111570, Pts, Gm47077, Dixdc1, Btg4, 4933407I05Rik, Zc3h12c, Tnfaip8l3, Dmxl2, Chrna5, Gm17226, ENSMUSG00000110989, ENSMUSG00000076281, ENSMUSG00000074284, Prmt2ip, Ubl7, Islr2, 1600029O15Rik, Rec114, Hexa, ENSMUSG00000087239, Thsd4, Lrrc49, Gm19208, Rplp1,
ENSMUSG00000111193, Anp32a, Cln6, ENSMUSG00000093239, Dis3l, Rab11a, Dennd4a, Hacd3, ENSMUSG00000095892, Gm55596, Csnk1g1, Snx1, Aph1c, Gm17098, Rnf111, Gm38057, Gm37879, Zfp280d, Gm27203, Gm37326, Nr1h2-ps, Gm28622, Gm16551, Gm20649, Gm28182,
Arpp19, ENSMUSG00000109032, Lysmd2, Gm37871, Scg3, Gm27158, Gm5746, Mlip, Gm27210, ENSMUSG00000093211, Gm34654, ENSMUSG00000065037, C920006O11Rik, Cdc50a, Gm18292, Gm27226, Gm29054, Ibtk, ENSMUSG00000103715, Ube3d, Tbx18, ENSMUSG00000099584, Gm37560, Gm29608, ENSMUSG00000096647,
ENSMUSG00000111666, ENSMUSG00000102406, Plscr1, Gm47168, Xrn1, ENSMUSG00000097777, Gm28085, Gm28924, Gm8520, Spsb4, Gm25607, Nmnat3, Copb2, ENSMUSG00000051074, Mrps22, Gm1123, Cep70, Gm38327, ENSMUSG00000103857, Gm23949, 4930519F24Rik, Gm28267, Pccb, Gm38344, Gm29388,
ENSMUSG00000088324, Amotl2, ENSMUSG00000084539, Topbp1, Gm37649, Gm29154, Aste1, Nek11, Pik3r4, Wdr82, Alas1, Gm33564, Gm23595, Ip6k1, 4930535L15Rik, Nicn1, Amt, Gm38366, Slc25a20, Ip6k2, Uqcrc1, Ccdc51, Tma7, Cspg5, Gm42775,
Gm42763, Ccdc12, Gm42470, Cripto, Clasp2, Gm48038, Rbms3, ENSMUSG00000084608, Vill, ENSMUSG00000088713, Gm38642, Eif1b, D830035M03Rik, ENSMUSG00000110751, Gm47113, Gask1a, Gm47129, Gm47136, Exosc7, Zdhhc3, Ccr9, Slc6a20a, Gm17200, Flicr, Ppp1r3f,
Tfe3, Kcnd1, Pim2, Psmb7-ps2, Wdr13, Ebp, ENSMUSG00000082198, Atp6ap2, ENSMUSG00000081312, Kdm6a, Gm14636, Rp2, ENSMUSG00000084830, Gm23628, Uxt, A230072C01Rik, Gm25624, Steep1, Rpl39, Nkap, Ndufa1, Rnf113a1, Cul4b, ENSMUSG00000092878, Gria3,
Stag2, Gm37564, Utp14a, Or5o1, Slc9a6, Snord61, Gm26487, Mir505, ENSMUSG00000067835, ENSMUSG00000081729, ENSMUSG00000080555, Slitrk2, Zfp275, ENSMUSG00000080829, Flna, Mtcp1, Brcc3, Cmc4, Vbp1, Gm14709, Gm14826, Fam90a1b, Apoo, Gm14807, Zc4h2,
ENSMUSG00000081923, Stard8, Pja1, Gm14816, Gjb1, Pbdc1, Atp7a, ENSMUSG00000083210, Gm44593, Pou3f4, ENSMUSG00000082440, ENSMUSG00000083352, Diaph2, Drp2, Gprasp2, ENSMUSG00000065719, Tceal1, Morf4l2, BC065397, ENSMUSG00000087961, Ripply1, ENSMUSG00000084683, Rtl9, Vcf2, Apex2,
Pfkfb1, Tro, Kdm5c, Kantr, Gm15153, Nbdy, ENSMUSG00000109128, ENSMUSG00000092898, Gm15201, Ctps2, Gm15215, Ofd1, Trappc2, Gm1720, Gm15232, Frmpd4, Mid1
